LINC01234 (long independently transcribed non-coding RNA 1234)
Homo sapiens, LncTarD

Positively regulated targets (6):
- NUPR1 (nuclear protein 1, transcriptional regulator): Oral squamous cell carcinoma, ceRNA(miR-637), cell proliferation(+);cell invasion(+);cell migration(+);cell cycle(+); PMID 31590125
- CCNE1 (cyclin E1): Esophageal cancer, ceRNA(miR-193a-5p), cancer progression(+); PMID 32130660
- OTUB1 (OTU deubiquitinase, ubiquitin aldehyde binding 1): Non-small cell lung cancer, ceRNA(miR-140), cancer progression(+); PMID 31106421
- SYNJ1 (synaptojanin 1): Triple-negative breast cancer, ceRNA(miR-429), apoptosis process(-);cell migration(+);cell proliferation(+); PMID 34786067
- PAK4 (p21 (RAC1) activated kinase 4): Oral squamous cell carcinoma, ceRNA(miR-433), cell metastasis(+);cell proliferation(+); PMID 32041570
- SHMT2 (serine hydroxymethyltransferase 2): Colon cancer, ceRNA(miR-642a-5p), cell proliferation(+); PMID 30755591

Negatively regulated targets (1):
- KLF6 (KLF transcription factor 6): Colorectal cancer, cell proliferation(+);apoptosis process(-);cell viability(+);colony formation(+); PMID 31650732
